cortical cytoskeleton (GO:0030863)
Caenorhabditis elegans, WormEnrichr library GO Cellular Component AutoRIF

Set type: genes linked to the term through PubMed papers that mention both

Genes (74):
act-2, ags-3, ajm-1, ani-1, ani-2, ani-3, aqp-8, aspm-1, cdc-42, cdk-1, cgh-1, chs-1, cls-2, cls-3, cmd-1, cpi-1, csnk-1, cyk-4, dli-1, dyn-1, ect-2, egg-3, erm-1, exp-1, F46C5.9,
goa-1, gpa-16, gpr-1, gpr-2, gsk-3, ipla-1, kin-18, kin-19, let-99, lin-5, lis-1, mbk-2, mdf-1, mes-1, mex-5, mex-6, mtd-1, nmy-2, npp-1, npp-11, npp-13, npp-3, npp-4, ooc-3, par-3,
par-6, pfn-1, pkc-3, pos-1, pph-6, ppk-1, rack-1, rga-3, rga-4, rho-1, saps-1, snb-1, src-1, T16G12.1, tcc-1, tpxl-1, unc-104, unc-116, unc-44, unc-45, unc-84, wrm-1, ykt-6, zen-4
